PRDM12 (Homo sapiens): relations recorded in curated interaction databases

PRDM12 interacts with EPB41L2 (HPRD) [PMID 11274145]; EZH2 (BioGRID) [PMID 27634302]; RUNX1T1 (BioGRID) [PMID 33961781]; SERPINB8 (BioGRID) [PMID 33961781]; SPTAN1 (HPRD) [PMID 11274145]; SPTBN1 (HPRD) [PMID 11274145].